# mmu-miR-6418-5p

Organism: Mus musculus
Source: DIANA-TarBase v9

Targets supported by HITS-CLIP (37):
- Kmt2d (lysine (K)-specific methyltransferase 2D)
- Atxn1l (ataxin 1-like)
- Sdad1 (SDA1 domain containing 1)
- Taf5 (TATA-box binding protein associated factor 5)
- Lpar5 (lysophosphatidic acid receptor 5)
- Slc7a1 (solute carrier family 7 (cationic amino acid transporter, y+ system), member 1)
- Cdk5rap3 (CDK5 regulatory subunit associated protein 3)
- Eif3i (eukaryotic translation initiation factor 3, subunit I)
- Fbxw2 (F-box and WD-40 domain protein 2)
- Hr (Hr, lysine demethylase and nuclear receptor corepressor)
- Plag1 (pleiomorphic adenoma gene 1)
- Derl1 (Der1-like domain family, member 1)
- Plagl2 (pleiomorphic adenoma gene-like 2)
- Zfp598 (zinc finger protein 598)
- Calr (calreticulin)
- Gimap6 (GTPase, IMAP family member 6)
- Trrap (transformation/transcription domain-associated protein)
- Cdca4 (cell division cycle associated 4)
- Hectd4 (HECT domain E3 ubiquitin protein ligase 4)
- Kif5b (kinesin family member 5B)
- Focad (focadhesin)
- Tmem64 (transmembrane protein 64)
- Tg (thyroglobulin)
- Srsf1 (serine and arginine-rich splicing factor 1)
- Slc2a9 (solute carrier family 2 (facilitated glucose transporter), member 9)
- Tgfbr2 (transforming growth factor, beta receptor II)
- Eif4b (eukaryotic translation initiation factor 4B)
- Aco1 (aconitase 1)
- Lmf2 (lipase maturation factor 2)
- Rbm27 (RNA binding motif protein 27)
- Iqgap1 (IQ motif containing GTPase activating protein 1)
- Hnrnpm (heterogeneous nuclear ribonucleoprotein M)
- Clptm1l (CLPTM1-like)
- Iffo2 (intermediate filament family orphan 2)
- Tmcc1 (transmembrane and coiled coil domains 1)
- Nlrc5 (NLR family, CARD domain containing 5)
- Notch2 (notch 2)
